# SNAI2 (snail family transcriptional repressor 2)

Organism: Homo sapiens
Source: ChEA3 tissue library, breast
Content: genes co-expressed with the factor in samples of this tissue

Co-expressed genes (300):
DUSP7, KDSR, SERPINB8, BNC1, EOGT, TLCD3A, CD109, DSE, SERPINB5, MARVELD1, THSD1, TUBB6, MYO1E, F3, RGS20, TNS4, HTRA1, CTSC, CAV1, LIMA1, EFNB1, SLC6A15, LAMB1, COL4A6, GPR87,
NDEL1, TP63, FKBP9, GJB5, PRNP, FERMT1, SLC16A1, ZBED2, FSTL3, LUZP1, RNASE7, ANXA8, TSLP, SLC20A1, ELL2, IL20RB, PAM, PROCR, LAMB3, RAB38, SOX15, ATP10D, RTTN, RTN4, HTR7,
P4HA2, HNRNPA1P33, BMP1, TGFBI, KRT6A, ITGB1, TPST1, FMNL2, RAET1G, ADH5, AREG, SGCB, TMEM256-PLSCR3, TNFRSF10D, KRT5, PORCN, S100A2, SRPX, B3GNT5, TLL1, ANXA8L1, NDFIP2, PLEK2, CDH13, COPS8,
PNLIPRP3, COL17A1, EFNB2, TMX3, SHC1, EXT2, TMBIM1, SERPINE1, TGFBR2, COL7A1, CHST3, HOXA1, SEPTIN10, BBS7, SLC2A9, TMEM237, GSDME, DSC3, RAB7B, DSG3, GALNT2, FN1, MAP4K4, CLMP, PHLDB2,
DKK3, SIRPA, SCPEP1, UBLCP1, MMP14, GLS, NLRP3P1, OSMR, ITPRIP, UCN2, TRIM29, IRF6, SH3PXD2A, C1orf74, FAP, ARSJ, GLIPR1, FOXC2, PERP, MRC2, GOPC, ITGA6, CALU, GM2A, ITGA5,
RNF145, KLF5, CALD1, PPP1R14C, FAT2, S100A3, MPZL1, MAP4, AMOTL1, P3H2, KRT17, TRNP1, LGALS1, FHOD3, PYGL, ADAM21, KIRREL1, TIMP1, ITGA3, IL36R, MCC, FRMD6, ALDH1L2, PXDC1, CBR1,
MT1E, INPP1, PLA2G4A, PDIA5, EHBP1, TBC1D2, LAMC2, FLRT3, LAMA3, ANXA2, MMP28, SOWAHC, IFNGR1, TGFA, AJUBA, C22orf23, GALNT18, SERPINE2, KLF13, HBEGF, FAS, DCBLD1, KCTD11, RRAS2, LPCAT2,
IFNE, MOB3B, C1orf116, NIPAL4, IGF2BP2, CLCA2, ADGRA3, ITGB4, FST, NSG1, FSCN1, CAST, ARHGEF4, SGK1, ARPC2, SLC9B2, RBFOX2, CSTA, S100A10, PALLD, ADTRP, DYNC1I2, TNFRSF10B, SPART, HAS3,
IL1RAP, MT2A, HEPH, AFAP1L1, AHNAK2, PCDHGC3, ACTN1, NUDT11, TPM2, DIPK1A, EXTL2, LRRC8A, CDH3, CKAP4, MYC, BMP2, CCDC8, DYRK3, ACVR1, TWIST2, SLC31A2, SUGCT, IFNWP19, DLK2, STK17A,
REXO2, PKD2, MBD1, FTSJ1, EDNRA, NAV1, C11orf24, GNAI1, CAVIN1, AVPI1, CCNA1, ANGPTL4, TNFAIP1, ACSL4, AIDA, ERCC1, MSMO1, LAMA1, PPFIBP1, IFI16, DZIP1, GPR161, ADGRF4, GSTP1, JAG1,
BLCAP, HYCC1, TRMT6, RNF217, SLC35F3, FHL2, PI4K2A, SLC22A15, ARSI, SDC1, ELOVL4, MICALL1, CDC42EP3, CRIM1, DGKA, ETS2, GJB2, TENM2, CD59, EVA1A, SH2D5, KRT14, SGMS2, SGCE, NRG1,
JRKL, DUSP14, SERPINB13, NXN, PLOD2, IGFL3, PANX1, DCTD, MPZL2, ROS1, PDCD1LG2, CLSTN1, CLIC4, CDK14, LAMC1, FBLIM1, UGP2, NECTIN1, TSLIG3A, DCBLD2, SH3PXD2B, LTBP1, SH3GLB1, AC013461.1, CALML3
